Relations of Homo sapiens TOMM40L in MSigDB transcription factor motif sets, through Pathway Commons

TOMM40L has its expression controlled by HSF1; HSF2; NFE2L1; NKX2-1; PAX4; SMAD4; YY1.